abnormal thoracic aorta morphology
Mus musculus, Mouse Genome Informatics, Mammalian Phenotype annotations of single-gene genotypes

any structural anomaly of the part of the aorta that extends from the origin at the heart to the diaphragm, and from which arises numerous branches that supply oxygenated blood to the chest cage and the organs within the chest

Identifier: MP:0010468
Parent terms: is a abnormal aorta morphology
Child terms with annotated genes: abnormal aortic arch morphology (172); abnormal ascending aorta morphology (27); abnormal descending thoracic aorta morphology (3); calcified thoracic aorta (1); thoracic aorta aneurysm (6)

Genes whose perturbation gives this phenotype (4):
- Abcc9 (ATP-binding cassette, sub-family C member 9): Abcc9<em1Nich>/Abcc9<+> PMID:30089727
- Mus81 (MUS81 structure-specific endonuclease subunit): Mus81<tm1Esse>/Mus81<tm1Esse> PMID:17293478
- Ptgis (prostaglandin I2 (prostacyclin) synthase): Ptgis<tm1Tada>/Ptgis<tm1Tada> PMID:12403673
- b2b635Clo: b2b635Clo/b2b635Clo PMID:28530678

Further genes annotated to more specific terms (185):
Aldh1a2, Amn, Ap2b1, Arhgap18, Atmin, Atp2a2, Atp7a, b2b1163Clo, b2b1200Clo, b2b1249Clo, b2b1298Clo, b2b134Clo, b2b1430Clo, b2b145Clo, b2b1519Clo, b2b1580Clo, b2b1594Clo, b2b1625Clo, b2b1700Clo, b2b1709Clo, b2b1801.2Clo, b2b1801Clo, b2b1827Clo, b2b191Clo, b2b1941Clo,
b2b1963Clo, b2b2012.2Clo, b2b2012Clo, b2b2025.2Clo, b2b2025Clo, b2b2101Clo, b2b2110.1Clo, b2b2110Clo, b2b2140Clo, b2b2289Clo, b2b2350Clo, b2b243.1Clo, b2b243Clo, b2b251Clo, b2b2588Clo, b2b2696.2Clo, b2b2736.2Clo, b2b2736Clo, b2b2738Clo, b2b2739Clo, b2b2821Clo, b2b2966Clo, b2b3183Clo, b2b370.1Clo, b2b370Clo,
b2b383Clo, b2b386.2Clo, b2b464Clo, b2b520Clo, b2b940Clo, b2b954Clo, b2b972Clo, b2b977Clo, B9d2, Bmpr2, Brd2, Ccdc39, Cfap45, Cfc1, Chd7, Chrd, Chtop, Cited2, Cmip, Col4a2, Cplane1, Crim1, Crkl, Cxcr4, Cyp2c23,
Daw1, Del(16Dgcr2-Hira)1Rak, Dhx35, Dnaaf11, Dnaaf3, Dnah11, Dnah5, Dnai1, Dnm2, Drc1, Dynll1, Ece1, Ednra, Efemp2, Ephb4, Ermp1, Eya1, Fbln1, Fbln5, Fbn1, Fgf15, Flna, Foxc1, Foxc2, Foxe3,
Foxh1, Frem2, Fuz, Galnt1, Gata3, Gata5, Gbx2, Gja5, gpg2, H13, Hectd1, Hoxa1, Hspg2, Ift140, Ift27, Invs, Jun, Kat6a, Kcnj8, Kif7, Klf15, Klf3, Lama5, Lefty1, Lmna,
Lox, Lrp2, Ltap1, Ltbp1, Matr3, Mecom, Megf8, Mgrn1, Mks1, Morc2a, Mrtfb, Myo9a, Ndst1, Nprl3, Nrp1, Nsun2, Odad2, Pax3, Pax9, Paxip1, Pcsk5, Pdgfrb, Pdzk1, Pigv, Pitx2,
Plxnd1, Prdm1, Prmt7, Prrc2b, Prrx1, Psme4, Qsox1, Rala, Rere, Ripply3, Rpgrip1l, Sec24b, Sema3c, Setd5, Slit2, Smg9, Ssr2, Tab1, Tbc1d32, Tbx1, Tcf7l2, Tfap2a, tga, Tgfb2, Tgfbr1,
Tgfbr2, Thsd4, Tll1, Tmem67, Tnf, Tulp4, Vangl2, Vegfa, Zic2, Zic3
